resistance to chemicals: decreased (antifungal NPD6434)
Candida albicans SC5314, Candida Genome Database phenotype annotations

Parent terms: is a resistance to chemicals: decreased

Genes whose perturbation gives this phenotype (1):
- FAS1 (tetrafunctional fatty acid synthase subunit): null, heterozygous diploid, large-scale survey, haploinsufficiency leads to hypersensitivity PMID:37369212
